GO term: sodium:chloride symporter activity
Species: Danio rerio
Database: Gene Ontology annotations
Description: Enables the transfer of a solute or solutes from one side of a membrane to the other according to the reaction: Na+(out) + Cl-(out) = Na+(in) + Cl-(in).
Identifier: GO:0015378
Parent terms: is a monoatomic anion:sodium symporter activity; is a chloride:monoatomic cation symporter activity
Child terms with annotated genes: dopamine:sodium symporter activity (1); gamma-aminobutyric acid:sodium:chloride symporter activity (10); norepinephrine:sodium symporter activity (1); serotonin:sodium:chloride symporter activity (1); sodium:potassium:chloride symporter activity (5)
Aspect: molecular function
Evidence codes: IEA electronic annotation; IMP mutant phenotype

Genes annotated directly (3):
- slc12a10.2 (solute carrier family 12 member 10, tandem duplicate 2): enables, IMP PMID:19279294
- slc12a3 (solute carrier family 12 member 3): enables, IEA
- slc6a2 (solute carrier family 6 member 2): enables, IEA

Further genes annotated to more specific terms (14):
slc6a8, slc6a22.1, si:ch211-132b12.6, slc12a2, si:ch211-117c9.5, slc6a1a, slc6a6a, zgc:158427, slc12a1, si:ch211-132b12.2, slc12a10.3, slc6a1l, si:ch211-132b12.3, slc18a2
